meiotic DNA double-strand break formation
Dictyostelium discoideum, Gene Ontology annotations

The cell cycle process in which double-strand breaks are generated at defined hotspots throughout the genome during meiosis I. This results in the initiation of meiotic recombination.

Identifier: GO:0042138
Parent terms: is a DNA metabolic process; is a meiosis I cell cycle process
Aspect: biological process
Evidence codes: IBA biological aspect of ancestor

Genes annotated directly (1):
- mre11 (3'-5' exonuclease): involved in, IBA
